Compounds and their targets, Probes & Drugs
Organism: Homo sapiens

PD228160: MAPT (biochemical pActivity 5.5)
PD229367: MAPT (biochemical pActivity 5.5)
PD232805: MAPT (biochemical pActivity 5.5)
PD233844: MAPT (biochemical pActivity 5.5)
PD233869: MAPT (biochemical pActivity 5.5)
WAY-616361: MAPT (biochemical pActivity 5.5); GLA (biochemical pActivity 4.95)
PD230422: MAPT (biochemical pActivity 5.5); RXFP1 (biochemical pActivity 4.55); TP53 (biochemical pActivity 5.3)
PD228527: MAPT (biochemical pActivity 5.5); TGR (biochemical pActivity 5.8); TP53 (biochemical pActivity 5.0)
PD231496: MAPT (biochemical pActivity 5.5); THRB (biochemical pActivity 5.05)
PD233460: MAPT (biochemical pActivity 5.5); THRB (biochemical pActivity 7.55); TP53 (biochemical pActivity 4.5)
PD232579: MAPT (biochemical pActivity 5.5); TP53 (biochemical pActivity 6.65); LMNA (biochemical pActivity 4.45)
PD230531: MAPT (biochemical pActivity 5.5); TSHR (biochemical pActivity 4.4); RORC (biochemical pActivity 5.15)
PD231651: MAPT (biochemical pActivity 5.52)
PD226129: MAPT (biochemical pActivity 5.55)
PD227521: MAPT (biochemical pActivity 5.55)
PD227795: MAPT (biochemical pActivity 5.55)
PD228770: MAPT (biochemical pActivity 5.55)
PD228932: MAPT (biochemical pActivity 5.55)
PD229249: MAPT (biochemical pActivity 5.55)
PD229372: MAPT (biochemical pActivity 5.55)
PD229818: MAPT (biochemical pActivity 5.55)
PD228241: MAPT (biochemical pActivity 5.55); AMPC (biochemical pActivity 4.0); POLB (biochemical pActivity 5.15)
PD229430: MAPT (biochemical pActivity 5.55); FTL (biochemical pActivity 4.55); POLB (biochemical pActivity 6.8)
PD228925: MAPT (biochemical pActivity 5.55); LMNA (biochemical pActivity 5.05)
PD226753: MAPT (biochemical pActivity 5.55); MAPK1 (biochemical pActivity 4.4)
CL-104773: MAPT (biochemical pActivity 5.55); NPC1 (biochemical pActivity 5.6); RAB9A (biochemical pActivity 5.45)
PD226692: MAPT (biochemical pActivity 5.55); TGR (biochemical pActivity 4.05)
PD229053: MAPT (biochemical pActivity 5.55); THRB (biochemical pActivity 7.15); TP53 (biochemical pActivity 5.9)
PD226067: MAPT (biochemical pActivity 5.55); TP53 (biochemical pActivity 4.8)
PD231584: MAPT (biochemical pActivity 5.55); TP53 (biochemical pActivity 7.3)
PROTAC T3: MAPT (biochemical pActivity 5.56); SNCA (biochemical pActivity 6.33)
PD232638: MAPT (biochemical pActivity 5.57)
PD232106: MAPT (biochemical pActivity 5.58); TP53 (biochemical pActivity 4.5); RXFP1 (biochemical pActivity 4.6)
PD227113: MAPT (biochemical pActivity 5.6)
PD228134: MAPT (biochemical pActivity 5.6)
PD229517: MAPT (biochemical pActivity 5.6)
PD231884: MAPT (biochemical pActivity 5.6)
PD233727: MAPT (biochemical pActivity 5.6); IMPA1 (biochemical pActivity 6.45)
WAY-389260: MAPT (biochemical pActivity 5.6); KDM4E (biochemical pActivity 4.4); LMNA (biochemical pActivity 4.8)
WAY-351367: MAPT (biochemical pActivity 5.6); LMNA (biochemical pActivity 6.95)
